Gene list: PMC3145575__F3
Species: Homo sapiens
Database: Harmonizome dataset PFOCR Pathway Figure Associations 2023
Description: CSR pathways for primary non-HCC hepatocytes and HCC (Huh7) cell types (Pathway Figure Optical Character Recognition, )
Study: PMC3145575
Link: https://pfocr.wikipathways.org/figures/PMC3145575__F3.html
Set type: pathway

Genes (7):
- DAP (death associated protein)
- IFNG (interferon gamma)
- INA (internexin neuronal intermediate filament protein alpha)
- MTOR (mechanistic target of rapamycin kinase)
- NLK (nemo like kinase)
- TGFA (transforming growth factor alpha)
- TRA (T cell receptor alpha locus)
